Transcription factor: Zfp513 (zinc finger protein 513)
Species: Mus musculus
Database: DoRothEA, low-confidence levels D and E
Confidence scale: A (highest, curated) to E (lowest, predicted from motifs or co-expression)

Confidence E, positive mode of regulation (780):
S100a11, Dgkq, Grk6, Src, Pgp, Tmem59, Hira, Trabd, Ensa, Ppp5c, Naa38, Rnf181, Slc25a39, Emc10, Trpc4ap, Coq4, Vps41, Ccni, Fam174c, Txndc17, Alkbh2, Tab2, Chpf2, Slc39a3, Ftsj1,
Ddx56, Ap1b1, Pusl1, Eola1, Zranb1, Dhx37, Slc17a9, Eno1b, Ranbp3, Zc3h3, Rexo1, Trim11, Zfp277, Mlst8, Sgta, Eif3l, Tmem198, Arpc5l, Alyref2, Eif2b4, Gnb2, Mpv17l2, Pmpca, Cnpy2, Ndufa11,
Pes1, Cltb, Ppp6r1, Rps19, Ppp1r12c, Mfsd12, Pgap3, Prrc2a, Lrrc41, Lsm7, Sgcb, Cyb561d2, Jmjd8, Cuedc1, Pdcd6, Eml3, Trmt2a, Oxld1, Rnf25, Sirt1, Creb3, Fam234a, Tpgs1, Rpl28, Sbno2,
Nf2, Mbd3, Yif1a, Tor2a, B4galt2, Sgsh, Klf16, Slc9a8, Nek7, B3gat3, Adprs, Ppp1r14b, Mrto4, Nat9, Polr2h, Arf5, Hars1, Tlcd1, Hspbp1, Sptbn1, Araf, Tmem223, Pbx1, Esrra, Grwd1,
Bud23, Ppia, Ssu72, Cdk16, Arhgef1, Vps16, Ccdc157, Sec61b, Ap5z1, Naa60, Sh3bp1, Mlf2, Atox1, Mrps7, Timm13, Rps2, Zfp335, Tmem115, Rangap1, Fbxl6, Phf5a, Mrpl14, Psmc4, Snrnp40, Slc27a4,
G6pc3, Dctpp1, Psme2b, Pgap6, Adrm1, Fdps, Sec62, Stx4a, Tbl3, Sdf2l1, Ifitm1, Rpl36al, Lypla2, Ppard, Emc8, Ppp2r5a, Unc5cl, Urm1, Ulk3, Slc35a4, Dot1l, Clcf1, Nol6, Sf3b5, Slain2,
Apeh, Ptges2, Jtb, Cfl1, Rbx1, Sars2, Armc6, Csnk2b, Ercc1, Cd2bp2, Mogs, Med19, Zfp629, Dnajc17, Fbrs, Prpf19, Aprt, Itpa, Smpd2, Wdr45, Thap7, Nkiras1, Pik3ca, Nup188, Fbrsl1,
Manbal, Arfip2, Sec61a1, Ydjc, Poldip2, Eprs1, Hgh1, Rabl6, Naxe, Slc35b1, Slc40a1, Grk2, Tnip2, H13, Rnh1, Zfy1, Ndufs8, Fhip2b, Sphk1, Sf3b4, Triobp, Syvn1, Tmem150a, Abt1, Sec14l2,
Srsf9, Cope, Rrbp1, Catsperb, Kdsr, Clptm1l, Tagln2, Slc25a22, Miga2, Strn4, Zbtb17, Idh3g, Vasp, Tmem219, Vars1, Capn10, Scaper, Lmbrd1, Fjx1, 1810055G02Rik, Ppp1r37, Gale, Ypel5, Arln, Snf8,
Pick1, Mpdu1, Dhx16, Prmt1, Commd5, Nudt22, Fbxl17, Ppan, Zfp653, B3galt6, Cenpb, Ctdnep1, Ifrd2, Gba2, Ddx49, Csnk1g2, Whr1, Polrmt, Iars2, Sirt6, Dguok, Tbc1d10b, Rin1, Cyp27b1, Myo1g,
Socs1, Nadk, Fbxl19, Ppil2, Usf1, Aldh6a1, Yipf2, Tnfaip2, Fpgs, Elovl1, Piezo1, Miip, Bmp1, Rmnd5b, Stag2, Irak1, Optn, Zfy2, Tatdn2, Coro1b, Scamp1, Trmu, Hgs, Trub2, Tcaf1,
Rabep2, Eri3, Ssr4, Gstk1, Myd88, Mta1, Thrb, Rnf20, Kcnab3, Atg4d, Hmbs, Fbxw5, Nt5c, Smyd5, Kxd1, Rab4a, Gmppb, Eftud2, Tymp, Micos13, Rrp1, Syngr2, Tbc1d10a, Psma1, Gpatch4,
Dgat1, Desi1, Tomm40, Mvp, Noc4l, Mvd, Prxl2b, Elp5, Hbp1, Arsa, Chfr, Pja2, Deaf1, Slc35b2, Puf60, Sap30bp, Bax, Prr22, Ppp1r35, Micall2, Gak, Ptcd1, Orai2, Pfdn6, Rapgefl1,
Apex1, Txndc16, Rhbdd2, Pfas, Atp6v1f, Yju2b, Mapk7, Pgls, Sppl2b, Elof1, Lemd2, Imp4, Exosc2, Ppp6r2, Pi4k2a, Flad1, Slc50a1, Rrp36, Pisd, Actl10, Mrpl28, Vps4a, Ubald2, Bid, Rrp9,
Abcb8, Taf6l, Gpat4, Tmem222, Decr2, Scyl1, Otub1, Ccdc137, Pcyox1, Pop1, Tradd, Apex2, Ilf3, Cep170b, Csde1, Dbnl, Lrfn4, Nelfe, Mrpl12, Psmd3, Grina, Nop56, Katnb1, Tmem134, Ess2,
Psmb10, Frmd8, Zmynd19, Sdhaf2, Srpra, Slc38a12, Cox6a1, Dnmt1, Med22, Sfxn5, Rab4b, Srsf2, Pnkp, Ipo4, Nrsn2, Mrpl4, Dym, Aagab, Tmem256, Serinc1, Nat14, Lztr1, Ddx41, Wdr55, Rtel1,
Ebna1bp2, Gpaa1, Ric8a, Aurkaip1, Bin3, Taf10, E2f4, Jmjd4, Pycr3, Hspa14, Bag6, Gatad2a, Phkg2, Aamp, Wdr5, Sra1, 1810009A15Rik, Hsd17b11, Atp13a1, Vps37b, Psmb3, Vps33b, Elob, Rdx, Noc2l,
Ddx39b, Tom1, Psenen, Shc1, Sh3gl1, Tmx2, Traf7, E4f1, Tmem259, Col27a1, Tsen54, Osbpl1a, Ring1, Capns1, Idua, Pfn1, Zfp106, Btbd8, Ltbr, Bloc1s4, Tmem54, Mrps21, Slc25a28, Zfp865, Tmem62,
Alg3, Rps6kl1, Ddx54, Ddx39a, Zfp385a, Serinc3, Rnasek, Eme2, Exosc4, Ccar2, Cluh, Tax1bp3, 9430015G10Rik, Lsm4, Guk1, Cd302, Zgpat, Rhbdf2, Pradc1, Sec16a, Ccdc142, Rhbdd3, Saraf, Zfyve27, Ranbp1,
Ifitm7, Furin, Zfp787, Dcaf15, Csnk1d, Txlna, Rab5c, Ddx51, Arfgap1, Chpf, Tmed9, Timm50, Ccdc57, Zfp598, Mta2, Mrps12, Atxn7l3, Kifc3, Dhdds, Fbxl12, Tmem214, Dhx30, Niban2, Arfrp1, Rbm3,
Suclg2, Actr1b, Pex16, Rnf126, Exoc6b, Epn1, Antkmt, Traf4, Dpm2, Cfap410, Zfp628, Tssc4, Tnpo2, Dnm2, Fastk, Map3k6, Smarcd1, Smarca4, Chmp6, Ube2j2, Rps6kb2, Smim12, Ypel2, Atg2a, Rbm42,
Sec13, Med27, Asl, Tor3a, Ifitm2, Ifitm3, Coasy, Clasrp, Slc49a3, Ssna1, Tmem245, Pomgnt1, Spata2l, Map3k11, Klhdc4, Nutf2, Zfp444, Nhp2, Nfkbib, Gipc1, Drap1, Bcl2l1, Ankrd13d, Mier2, Polr3h,
Cttn, Dda1, Pdap1, Srrt, Por, Exoc4, Stx18, Coro7, Nacc1, Mif, Ruvbl2, Wdr46, Sh3bp2, Fibp, Abhd11, Ilf2, S100a16, Hmgxb3, Wdr18, Wdr77, Lamtor1, Spsb2, Polr1a, Slc52a2, Stk25,
Smarcb1, Gtpbp3, Glyctk, Evi5l, Slc38a5, Rcc2, Rbm15b, Psmg3, Fads3, Toe1, Paxx, Slc35a2, Akr1a1, Ncbp2as2, Brms1, Mgat4b, Hibadh, Prkrip1, Phykpl, Msto1, Aspscr1, Scamp2, Mcrs1, Slc39a7, Dazap1,
Nme1, Bak1, Noxa1, Mapkapk2, Ppp4c, Arrdc1, Shkbp1, Creld2, Muc1, Brd9, Cimap1b, Lmna, Capn15, Dohh, Tlcd3a, Arhgdia, Slc66a1, Bcl2l12, Znhit1, Tbrg4, Farsa, Cdc37, Atat1, Srm, Pold1,
Tnfrsf12a, Gtpbp2, Rnps1, Eif3e, Cln6, Dus1l, Tmem208, Pcnx3, Spg7, Slc33a2, Mturn, Tcf25, Trmt1, Rad21, Tbcb, Znrd2, Trpt1, Romo1, Alyreffm1, St13, Jak1, Arpc4, Clk2, Smg5, Chd1l,
Snx3, R3hdm4, BC029722, Slc35h1, Thoc6, Slc39a13, Wiz, Mybbp1a, Ap2s1, Thop1, Rpusd1, Trappc14, Sdf4, Commd4, Tnk1, Bap1, Alyref, Nckap1, Ccdc12, Eif5a, Fuom, Rhot2, Ptbp1, Eif4e3, Chmp1a,
Mrrf, Bop1, Ciapin1, Fto, Akt1, Xpnpep1, Cyc1, Kmt2b, Txnl4a, Selenop, Ampd2, Cops2, Sting1, Fxr1, Wdr24, Mars1, Ifitm6, Eif4b, Cib1, Abhd17a, Mydgf, Trmt61a, Eif6, Camta2, Tomm34,
Hras, Efhd2, Psme2, Nploc4, Wdr74, Nsmf, Fbxw9, Ctdp1, Pus1, Adam15, Pitpnm1, Slc39a1, Ykt6, Cc2d1b, Ndufs6, Gss, Ap1m1, Paip2b, Telo2, Nutf2-ps1, Psmd13, Ncln, Tufm, Dnajb12, Zfp408,
Snrpf, Dpp3, Med15, Prcc, Dnajc5, Glyr1, Pym1, Rps6ka4, Mrpl20, Vps9d1, Ppp1ca, U2af2, Faap100, Ppp2r1a, Foxn3, Tmem234, Atad3a, Tinf2, Mbd6, Yju2, Asb6, Fkrp, Ciao3, Trim62, Nubp2,
Zfp580, Ikbkg, Cert1, Polr1c, Akap8, Scand1, Cpsf4, Atp6v0d1, Psmb4, Ubald1, Bcl7b, Arpc1b, Rell2, Entr1, Ssbp4, Eno1, Slc2a6, BC003965, Plekhj1, Acadvl, Gmip, Pfkl, Rhot1, Ucn2, Slc25a35,
Tmsb10, Ascc2, Ndufs3, Dus3l, B4galt7
